Phenotype: decreased rhombomere 3 size
Species: Mus musculus
Database: Mouse Genome Informatics, Mammalian Phenotype annotations of single-gene genotypes
Description: reduced size of the third transiently divided segment of the developing rhombencephalon; rhombomeres are lineage restricted, express different genes from one another, and adopt different developmental fates; rhombomeres are numbered in caudal to rostral order
Identifier: MP:0012793
Synonyms: reduced rhombomere 3 size
Parent terms: is a abnormal rhombomere 3 morphology

Genes whose perturbation gives this phenotype (3):
- Egr2 (early growth response 2): Egr2<tm1Pch>/Egr2<tm1Pch> PMID:9102308; Egr2<tm1Pch>/Egr2<tm3Pch> PMID:11857793
- Hoxa2 (homeobox A2): Hoxa2<tm1Grid>/Hoxa2<tm1Grid> PMID:11578867
- Zic2 (zinc finger protein of the cerebellum 2): Zic2<Ku>/Zic2<Ku> PMID:14651926
